# skeletal muscle adaptation

Organism: Mus musculus
Source: Gene Ontology annotations
Aspect: biological process
Evidence codes: IMP mutant phenotype

Any process in which skeletal muscles change their phenotypic profiles in response to altered functional demands and a variety of signals.

Genes annotated directly (1):
- Cacna1s (calcium channel, voltage-dependent, L type, alpha 1S subunit): acts upstream of or within, IMP PMID:2419767

Further genes annotated to more specific terms (10):
- Asb2 (ankyrin repeat and SOCS box-containing 2)
- Myod1 (myogenic differentiation 1)
- Actn3 (actinin alpha 3)
- Ar (androgen receptor)
- Myoz1 (myozenin 1)
- Myoc (myocilin)
- Myoz2 (myozenin 2)
- Cflar (CASP8 and FADD-like apoptosis regulator)
- Myoz3 (myozenin 3)
- Mstn (myostatin)

Identifier: GO:0043501
Parent terms: is a striated muscle adaptation
Child terms with annotated genes: skeletal muscle atrophy (4); skeletal muscle hypertrophy (2); skeletal muscle fiber adaptation (4)
